# AP4B1

Organism: Homo sapiens
Source: miEAA, NPInter mature

microRNAs (2):
- hsa-miR-23b-3p
- hsa-miR-378a-5p
